PMC4288173-supp Gku1278 nar-02107-v-2014-File010.xlsx-Down In All Samples-Down In Total Cytoplasmic
Homo sapiens, Enrichr library Rummagene signatures

Study: PMC4288173
Set type: gene sets mined from supplementary tables of open-access papers
Resource: https://rummagene.com/

Labelled down (767):
LRR1, BAX, SLC30A6, LRP10, ATF5, TOMM22, CEBPB, COMMD9, SUOX, H1-10, ORMDL2, PFKM, EIF1AY, DESI1, EBP, PRDX2, NHERF1, AGAP3, ECE2, MFSD12, FRAT1, GBGT1, QPRT, BACE1, TMEM97,
SYNGR1, SPC24, GNG7, TJAP1, LOXL1, DUSP4, SLC19A1, EHD3, DOK1, METTL1, PDLIM2, CCDC3, SPG21, CENPM, SPATA2L, NUDT18, EGLN3, ID1, POLM, MXRA7, HOMER3, GMPR, TIRAP, RGS3, POLL,
RTL8C, VAX1, CCDC97, SLC50A1, MAVS, NAA40, RWDD2B, RABL6, TMEM266, MMP17, NQO1, FLI1, TRAPPC5, TOMT, SPSB4, MRPL55, URM1, HMOX1, CCDC8, ADCK1, EIF4EBP1, SOBP, CTNNBIP1, SIL1, SPHK1,
CCDC69, AVEN, PTER, DET1, RHBDL3, GPRC5B, INHBB, PPIC, VAX2, CCDC92, DRC8, ARID5A, TMEM65, IFT27, SEC31A, CRLF1, MMACHC, PITPNC1, NUDT7, EYA4, NOG, TMEM51, TPGS1, GINS4, GPR160,
CCDC122, EFHD2, NAGPA, HOXB13, SUMF2, TMEM98, FXYD6, PIGX, ATP5MC1, ADGRG2, GATA2, GYPC, NUMBL, NUPR1, TRIB1, RNASEK, OPN3, NKAIN1, EOLA2, PCYT1B, ASAH1, SH2B1, MED22, VDAC1, SNAPC3,
KPNB1, BCCIP, PIGF, ADI1, RRS1, ABRAXAS1, NREP, EIF4EBP3, PEF1, MED29, CHMP6, SLC10A4, NXT1, PIR, EDEM2, SLIT2, CRYL1, RNF41, PRMT6, SUSD3, REEP6, FBXO17, PTGR2, BORCS8, SLC38A10,
HSPA12A, PIN1, METRN, THRA, CTXN1, TRNP1, PSENEN, TCTA, SDHC, COMT, LHPP, LY6E, BCS1L, XXYLT1, CHCHD4, KYAT3, FAM131A, PTGES2, PHYH, HSD17B6, TMEM138, HS3ST3A1, EFCAB11, RPS6KL1, NRTN,
ASTN2, TESC, LIMD2, RARA, TMEM53, TROAP, MYBBP1A, PLOD2, TCEANC2, SETD6, PIGM, AHNAK, SAPCD2, LRRC20, EPHA8, HOXC5, PCK2, DLX4, MIEN1, LNP1, LRRC34, HOXB6, GCLM, ALDH1B1, HIBCH,
ACTA2, PANK1, TCF3, ZNF784, GCAT, GPR153, SNX33, USF1, FUS, RNFT2, RPE, CCNH, ISG20L2, TAX1BP3, BOLA2, PAICS, BSCL2, NXPH4, MEX3D, MKX, SLC43A2, PECR, RPP40, ADAMTS1, RARG,
MEAK7, CYREN, OPA3, HOXB9, WNT10B, PDGFB, IQSEC2, WARS1, AP5S1, TRIB3, PPP1R14C, FAM241B, TMEM230, FGF11, ATP2C1, MMAB, IARS1, BIN3, ABHD11, ATF7, KDM1B, ECHDC1, RANBP1, PLPPR2, NLRX1,
BARX2, COMMD3, SHLD1, BIN1, PDE3B, ANXA11, THTPA, HES6, CISD3, ORC2, HNRNPAB, TMEM130, PRPS1, VEGFA, RGS20, ZNF76, ZNF524, PRKAR1B, BRD3OS, METTL13, AP1S2, ALDOA, OTUD5, GALNT16, GPN2,
HSPB8, CAMK2G, VPS25, RABL2B, LIN7B, DTD2, EMILIN2, TSACC, SPRYD4, NHERF2, CYB5D2, TP53I11, PRRX2, PNKD, SLC1A5, MESP2, FUOM, SELENOO, PYCR3, WIPF1, MOXD1, DHX33, TUBB2B, TMEM250, PEMT,
CBR3, FAM89B, LZTFL1, GLMP, KLHL22, SLC25A10, CHMP2A, DOLK, TNFSF9, SERPINE2, RPUSD1, IRAK1BP1, MED20, EMB, ESRRA, TWIST2, PTP4A3, CNTFR, OSGEPL1, CD276, RAMP1, PAQR8, VAC14, SLC16A13, SRSF9,
TMEM218, FZD9, EIF3B, PDK2, EME2, ZSCAN2, CD320, TUBA4A, ENTREP3, CBARP, SYT17, PLPP7, GEMIN7, GDPGP1, ELOC, TIMCC, RPS26, COA4, DEPP1, CSF1, CNNM2, CMTM7, AS3MT, RBP4, EFNA3,
HAX1, UROS, CCDC85B, ZNF358, VDAC2, EXD2, DNLZ, CHAC1, BAG2, ZNRD2, ENDOD1, LDHC, GPX3, ELOVL6, ABTB2, WDR73, B3GAT3, NDUFAF3, ARRB1, NKIRAS2, HAND1, GDF11, RGS16, SLC1A1, RNF26,
CCDC167, CTNS, PRAF2, ORAI1, RITA1, KCTD17, LDAH, CYB561A3, SMIM12, PKIG, BORCS8-MEF2B, ARF3, CDK20, TPMT, MARVELD1, DECR2, ID4, TMEM223, TMEM8B, MTFR1, CHST7, FAAP100, SLC16A2, ITPK1, TMEM234,
STX17, CPT1C, NKX2-2, KCNAB2, RCC2, PSAT1, SERTAD1, TBX3, GSTZ1, TUBGCP4, AOPEP, REX1BD, GPR162, ST6GALNAC3, ATG10, EARS2, SALL2, TST, MTFP1, ST3GAL3, TTLL1, BORCS5, APCDD1, LACTB2, SLC39A1,
NOP9, BOLA2B, RFTN1, ROPN1L, SHMT1, PDE9A, HOXC8, NUDT16, GPR146, MARS2, DYNC2LI1, B9D1, GPATCH4, FLYWCH2, SLC35B2, ATP6V1E2, PDXP, IGFLR1, RTL8B, HEY2, LIMK1, REPIN1, MANBAL, ETV5, MAGIX,
FXYD6P3, KRIT1, NME5, MFSD11, SUGCT, TSPAN18, PLEKHB1, TMEM171, NEIL2, NFATC1, TMEM222, MYH14, MCRIP1, BFSP1, FBXO22, FAM110A, MRPS12, CREG1, PNMA8A, GSN, PPP1R3F, MARCKSL1, NPL, VWA1, METTL23,
GATD3, NIT1, MTHFSD, GPR137B, RBM19, CYB561D2, FOXD2, POLR3D, KCTD1, ASB13, RGP1, ALYREF, TPGS2, PSKH1, CABLES1, CDC42EP2, FAR2, NUDT8, SIRT6, ACAD11, ZNF48, DLL3, SLC2A6, ZNF354A, AMACR,
CDH23, COL26A1, PSMD1, ZC3H10, ENHO, AIFM2, LSM14A, ABCD1, RAD51D, STEAP3, TYW2, CA2, CAPNS1, GLA, CENPS, SPATA33, HTRA3, SLC6A9, MIMS2, DHFR, BCL2L13, OIP5, TIMM29, PAOX, HOMEZ,
LYRM1, SENP3, CDIP1, NOL3, KCNG1, RPL39L, AGPAT2, RILP, ELP6, SEC22B, OXLD1, CXXC5, GINS2, OSR1, TRMT61A, PIERCE1, CCDC86, DUSP18, CHST14, RPEL1, SLC38A6, ADAP1, DIAPH1, SIRT2, DCPS,
CENPB, ASF1B, RRP36, RHBDD2, GFM2, MYO1D, MAFA, GBA1, FOXO4, CA12, IGF2BP2, TMEM106C, ACTR2, TSLIG3B, UBE2H, SNAI1, CENPS-CORT, SNRNP27, SMOC1, LBX1, OSCP1, H2AX, EMILIN3, RPS26P11, PPP2R2C,
HIBADH, SMIM29, DFFA, DUSP3, IL17RC, SCRN3, CDK5RAP1, EPN1, CTBP2, UBE2S, PRXL2B, MCM8, OAF, SLC35E4, TMEM256, SCLY, OAZ3, MRPS25, SMPD2, TMEM177, CITED1, PGF, SYNDIG1, CLBA1, EMC6,
CHCHD10, BCAP29, HMGCL, CBS, GM2A, MEF2B, LRTOMT, MRI1, MTR, EOLA1, DEF8, TOX2, CFAP300, COCH, B4GALNT1, DLX3, MED28, FADD, MOCS1, CXCL12, TSPAN9, TM9SF1, ZDHHC14, RNF122, EXOSC3,
TMEM37, PPWD1, PEX19, ATP6V0E2, NUP62CL, TYSND1, TRIM32, RTL8A, NR2C1, ZNF691, SLC29A4, LAYN, CDKN3, S100A4, CACFD1, DCTPP1, HNRNPA3, LAMB1, PEX5, CCDC32, SLC7A8, NPTX2, BZW2, GLRX, LRRC61,
CCNG1, CAPN5, KLHDC9, CLN5, PIGV, ETFB, IQCK, VMP1, TLCD1, CPLANE2, NRSN2, RASL11A, THEM6, ASNS, CMBL, FKBP5, TIMM10, ETV4, EXTL2, TIGD5, CHRNA5, TMEM150A, SLC25A43, TSEN15, EIF1AX,
MEF2C, SRD5A3, SORD, HPCAL1, STOX1, ZP3, CCDC106, ZNHIT2, LDB1, CCDC71, DHFR2, COLEC12, AIF1L, MGAT1, TMEM132A, USB1, OGG1, PGAM5, KCNC4, COMMD1, SLC25A45, AGTRAP, PGLS, SLC1A3, TIMM8A,
CCM2, LENG9, DRC9, COL9A3, COL2A1, ZDHHC3, TSPAN31, IDH2, MTERF2, ATOH8, GNB1L, NCK2, RFLNB, PTGR3, EXO1, CALML4, SLC25A22, RABL2A, MRRF, FBXO44, SPSB2, JMJD4, DOHH, TMEM214, TEX19,
PANX2, ASRGL1, WT1, EFNB3, TRIB2, ABTB3, PLAC1, DLST, ADPRHL1, GATC, GAREM2, HS1BP3, MRPL43, BCDIN3D, NRN1, IFNAR2, PELI3, PEX10, SIGMAR1, CTU1, DLX1, DDX28, HPS6, CBX6, PIGU,
PDX1, KDELR3, PIGN, GTPBP3, CTSB, SLC35A4, LAMTOR1, DMAC2L, CYSRT1, DNPH1, PLLP, SMUG1, ZDHHC24, AP3M1, PVR, ADGRL1, ALG12
